Organism: Homo sapiens
Source: Probes & Drugs

Targets (13):
- BLM (BLM RecQ like helicase): biochemical pActivity 4.5
- KMT2A (lysine methyltransferase 2A): biochemical pActivity 4.85
- ALOX15 (arachidonate 15-lipoxygenase): biochemical pActivity 5.0
- ALDH1A1 (aldehyde dehydrogenase 1 family member A1): biochemical pActivity 4.8
- HSD17B10 (hydroxysteroid 17-beta dehydrogenase 10): biochemical pActivity 5.0
- CYP3A4 (cytochrome P450 family 3 subfamily A member 4): biochemical pActivity 5.0
- CES2 (carboxylesterase 2): biochemical pActivity 4.97
- FFP: biochemical pActivity 4.05
- REP: biochemical pActivity 5.0
- NLRP3 (NLR family pyrin domain containing 3): cellular pActivity 5.37
- HPGD (15-hydroxyprostaglandin dehydrogenase): biochemical pActivity 4.8
- BRCA1 (BRCA1 DNA repair associated): biochemical pActivity 4.5
- MEN1 (menin 1): biochemical pActivity 4.85

Compound: TANSHINONE IIA SULFONIC ACID
